nucleoside-triphosphatase activity (GO:0017111)
Caenorhabditis elegans, WormEnrichr library Coexpression Predicted GO Molecular Function 2018

Set type: genes predicted for the term from their co-expression with genes already linked to it

Genes (175):
abts-3, acr-19, acr-5, aex-3, aex-6, amt-2, amt-3, B0198.3, cal-4, ccb-1, ceh-14, ceh-17, ceh-44, cest-19, cfi-1, cha-1, che-7, cho-1, ckk-1, ckr-2, cmk-1, cpna-5, cyk-3, daf-19, daf-37,
dgk-1, dkf-2, dop-1, dop-2, dop-5, dop-6, dyn-1, eat-4, egl-2, egl-21, egl-3, egl-36, egl-47, exp-2, F10E7.9, F46F11.1, flp-1, flp-9, gar-1, gar-2, gbb-1, gbb-2, glc-3, glr-3, gnrr-4,
gop-1, gpa-14, gpa-2, gpa-3, gpa-7, gpcp-1, H10E21.5, hst-3.2, ida-1, ifta-1, irk-1, jnk-1, K11H12.9, kcnl-1, kcnl-2, kcnl-3, kcnl-4, klc-2, kvs-2, kvs-3, lgc-10, lgc-30, lgc-39, lgc-41, lgc-46,
lgc-56, lgc-57, lgc-58, lim-4, lin-14, M03C11.1, madd-2, magi-1, mapk-15, marc-5, mec-4, met-2, mgl-2, mgl-3, mod-1, mod-5, mtm-1, mtm-6, ncx-4, nhl-2, nhr-6, npr-16, npr-17, npr-18, npr-24,
npr-27, npr-3, nsf-1, odr-10, osm-3, pag-3, pde-1, pdfr-1, phka-1, phkb-1, pitp-1, pkc-1, plc-1, pmk-2, pmr-1, ptl-1, ptp-3, rab-3, rde-1, rgs-1, rin-1, rpm-1, rrf-3, sad-1, sbt-1,
scrm-1, seb-3, ser-3, ser-7, shl-1, shw-1, slo-1, snt-3, snt-7, snx-27, stn-1, sulp-1, syd-1, T04C9.1, tba-5, tbc-16, tbc-8, tom-1, trk-1, trp-1, trp-2, twk-17, twk-39, twk-7, tyra-2,
tyra-3, ubc-17, ubc-21, unc-10, unc-103, unc-108, unc-11, unc-13, unc-14, unc-16, unc-18, unc-2, unc-25, unc-31, unc-7, unc-73, unc-77, unc-80, unc-9, vab-1, vab-15, vps-51, Y92H12BM.1, zfp-1, zyg-9
